positive regulation of protein metabolic process
Rattus norvegicus, Gene Ontology annotations

Any process that activates or increases the frequency, rate or extent of the chemical reactions and pathways involving a protein.

Identifier: GO:0051247
Synonyms: positive regulation of cellular protein metabolic process; positive regulation of cellular protein metabolism; positive regulation of protein metabolism; up regulation of cellular protein metabolic process; up regulation of protein metabolic process; up-regulation of cellular protein metabolic process
Parent terms: is a positive regulation of macromolecule metabolic process; is a regulation of protein metabolic process
Regulates: positively regulates protein metabolic process
Child terms with annotated genes: positive regulation of protein modification process (184); positive regulation of granulocyte macrophage colony-stimulating factor production (13); positive regulation of lymphotoxin A production (1); positive regulation of translation (160); positive regulation of protein catabolic process (224); positive regulation of proteolysis (70); positive regulation of hemoglobin biosynthetic process (6); positive regulation of lipoprotein metabolic process (3); positive regulation of amyloid precursor protein catabolic process (27); positive regulation of glycoprotein metabolic process (21); positive regulation of protein maturation (33); positive regulation of amyloid fibril formation (3)
Aspect: biological process
Further genes annotated only to more specific terms: 606
Evidence codes: IDA direct assay; IEA electronic annotation; IMP mutant phenotype; ISO sequence orthology; ISS sequence or structural similarity

Genes annotated directly (6):
- Akt1 (AKT serine/threonine kinase 1): involved in, IMP PMID:9632753
- App (amyloid beta precursor protein): involved in, IDA (occurs in hippocampal formation; has input Chrna7) PMID:11404397; IEA; ISO
- Map2k5 (mitogen activated protein kinase kinase 5): involved in, IMP (has input UniProtKB:O43474; has input UniProtKB:P29474) PMID:20551324
- Mtpn (myotrophin): involved in, IDA PMID:18693253
- Ptk2b (protein tyrosine kinase 2 beta): involved in, IMP PMID:21451101; IEA
- Tgfb1 (transforming growth factor, beta 1): involved in, ISS; IEA; ISO

Genes annotated directly: involved in, IEA (11):
- Mtor (mechanistic target of rapamycin kinase)
- Abca2 (ATP binding cassette subfamily A member 2)
- Fmr1 (fragile X messenger ribonucleoprotein 1)
- Traf7 (TNF receptor associated factor 7)
- Trim32 (tripartite motif-containing 32)
- Il15 (interleukin 15)
- Ager (advanced glycosylation end product-specific receptor)
- Bag2 (BAG cochaperone 2)
- Rhbdd1 (rhomboid domain containing 1)
- Eif2ak4 (eukaryotic translation initiation factor 2 alpha kinase 4)
- Lrrk2 (leucine-rich repeat kinase 2)

Genes annotated directly: involved in, ISO (7):
Uhrf1 Csf1 Chrna7 Mapk8 Pla2g10 Mapk7 Eif4g1

Genes annotated directly: involved in, IEA; ISO (5):
Wnt7a, Klf2, Klf4, Inhba, Wfs1
